# positive regulation of nucleobase-containing compound metabolic process

Organism: Homo sapiens
Source: Harmonizome dataset GO Biological Process Annotations
Set type: biological process
Association: gene-biological process associations from curated gene annotations
Measurement: association by literature curation

Any cellular process that activates or increases the frequency, rate or extent of the chemical reactions and pathways involving nucleobases, nucleosides, nucleotides and nucleic acids. (Gene Ontology, GO_0045935)

Genes (1495):
AAMDC, AATF, ABCA1, ABHD14B, ABLIM1, ABLIM2, ABLIM3, ABRA, ABRAXAS1, ACADVL, ACD, ACR, ACVR1, ACVR1B, ACVRL1, ADCY7, ADCYAP1, ADCYAP1R1, ADD1, ADIRF, ADM, ADORA2A, ADORA2B, ADORA3, ADRB1,
ADRB2, ADRB3, AFAP1L2, AFF1, AGO1, AGO2, AGRN, AGT, AGTR2, AHI1, AHR, AHRR, AICDA, AIRE, AKAP12, AKAP5, AKIRIN2, AKNA, AKT1, ALX1, ALX4, ALYREF, ANKAR, ANKRD1, ANKRD49,
APBB1, APEX1, APLF, APOBEC1, APOE, APP, AR, AREG, ARF4, ARFGAP1, ARHGEF11, ARHGEF2, ARID1A, ARID1B, ARID3A, ARID3B, ARID3C, ARID4A, ARID4B, ARID5A, ARMCX3, ARNT, ARNT2, ARRB1, ARRB2,
ASCL1, ASF1A, ASH1L, ASH2L, ASNS, ASXL1, ASXL2, ATAD2, ATAD2B, ATF1, ATF2, ATF3, ATF4, ATF5, ATF6, ATF6B, ATF7IP, ATMIN, ATOH1, ATP6V0D1, ATRX, ATXN1, ATXN7, ATXN7L3, AVP,
AVPR2, AXIN1, BABAM1, BABAM2, BACH1, BAK1, BAMBI, BARHL1, BARHL2, BARX2, BAX, BAZ1B, BCAS3, BCL10, BCL11B, BCL2L12, BCL3, BCL9, BCL9L, BCLAF1, BEX1, BHLHA15, BLM, BLOC1S2, BMAL1,
BMAL2, BMP10, BMP15, BMP2, BMP3, BMP4, BMP5, BMP6, BMP7, BMPR1A, BPTF, BRCA1, BRCA2, BRCC3, BRD4, BRD7, BRDT, BRPF1, BSX, BTG2, BTRC, CACYBP, CALCA, CALCOCO1, CALCR,
CALCRL, CALR, CAMK1, CAMK4, CAMKK2, CAMTA2, CAND1, CAND2, CAP1, CAP2, CAPN3, CAPRIN2, CARF, CASK, CAVIN4, CBFA2T2, CBFA2T3, CBFB, CCDC62, CCL2, CCN1, CCNA2, CCNB1, CCNC, CCNE1,
CCNH, CCNT1, CCNT2, CD28, CD38, CD3D, CD40, CD80, CD86, CDC42, CDC7, CDC73, CDH1, CDH13, CDK1, CDK2, CDK5RAP2, CDK5RAP3, CDK7, CDK8, CDK9, CDKN1C, CDKN2B, CDON, CDX1,
CDX2, CDX4, CEBPA, CEBPB, CEBPD, CEBPE, CEBPG, CEBPZ, CELA1, CELF3, CELF4, CENPK, CEP290, CGA, CHD1, CHD6, CHD8, CHEK1, CHEK2, CHP2, CHRM1, CHRM2, CHRM3, CHRM4, CHRM5,
CHUK, CHURC1, CHURC1-FNTB, CIITA, CITED1, CITED2, CITED4, CKAP2, CLCF1, CLOCK, CNBP, CNOT1, CNOT7, CNOT8, COL1A1, COPS5, CPEB3, CREB1, CREB3, CREB3L1, CREB3L2, CREB3L3, CREB3L4, CREB5, CREBBP,
CREBL2, CREM, CRH, CRHR1, CRIPTO, CRLF3, CRTC1, CRTC2, CRTC3, CRX, CSF2, CSF3, CSRNP1, CSRNP2, CSRNP3, CSRP3, CTBP2, CTC1, CTCF, CTCFL, CTDP1, CTDSP2, CTNNB1, CTR9, CUL7,
CUX1, CXCL10, CXCL11, CXCL8, CXCL9, CXXC1, CYTL1, DAB2, DAB2IP, DAZAP1, DBF4B, DBP, DCAF6, DCTN1, DDIT3, DDN, DDX11, DDX17, DDX39B, DDX3X, DDX41, DDX5, DEAF1, DHX33, DHX36,
DICER1, DLL1, DLX2, DLX3, DLX5, DMRT1, DNA2, DNAJB11, DNAJB9, DNAJC2, DNAJC3, DNM2, DRD1, DRD2, DRD3, DRD4, DRD5, DVL1, DVL2, DVL3, DYRK1B, E2F1, E2F3, E2F4, E2F5,
E2F7, E2F8, EAF2, EAPP, EBF1, EBF2, EBF3, EDEM1, EDF1, EDN1, EDNRA, EGF, EGFR, EGR1, EGR2, EHF, EIF2A, EIF2AK3, EIF2S1, ELF1, ELF2, ELF3, ELF4, ELF5, ELK1,
ELK3, ELL, ELL3, ELOA, ELOB, ELOC, EN1, EN2, ENY2, EOMES, EP300, EPAS1, EPC1, EPCAM, EPO, ERBB2, ERBB4, ERCC2, ERCC3, ERCC6, EREG, ERN1, ESR1, ESRRA, ESRRB,
ESRRG, ETS1, ETS2, ETV1, ETV2, ETV4, ETV5, ETV6, EVX1, EXOSC3, EXTL3, EYA1, EYA3, F2R, F2RL1, FADD, FAM170A, FBXW11, FEV, FEZF1, FEZF2, FGF1, FGF10, FGF2, FGF23,
FGF4, FGFR2, FGFR4, FHL2, FHL5, FHOD1, FKBP14, FLCN, FLI1, FOS, FOSL1, FOXA1, FOXA2, FOXA3, FOXC1, FOXC2, FOXD1, FOXD3, FOXE1, FOXF1, FOXF2, FOXH1, FOXI1, FOXJ1, FOXJ2,
FOXK1, FOXK2, FOXL2, FOXM1, FOXN4, FOXO1, FOXO3, FOXO4, FOXP3, FSHB, FSHR, FSTL3, FUBP1, FUBP3, FZD1, FZD2, FZD4, FZD5, FZD7, FZD8, GABPA, GABPB1, GABPB2, GAL, GALR1,
GALR2, GALR3, GATA1, GATA2, GATA3, GATA4, GATA5, GATA6, GCG, GCM1, GDF2, GDF6, GDF7, GDNF, GFPT1, GHRH, GHRHR, GIPR, GLI1, GLI2, GLI3, GLIS1, GLIS2, GLIS3, GLMP,
GLP1R, GNAL, GNL3, GOSR2, GPBP1, GPBP1L1, GPER1, GPR161, GPR21, GPR3, GPR52, GPR65, GREM1, GRHL1, GRHL2, GRHL3, GRIN1, GRIP1, GSK3A, GSK3B, GSX1, GTF2A2, GTF2F1, GTF2F2, GTF2H1,
GTF2H3, GTF2H4, GTPBP1, GUCA1A, GUCA1B, GUCA1C, GUCA2A, GUCA2B, GUCY1A1, GUCY1A2, H2AX, H2AZ1, HAND1, HAND2, HAS3, HAX1, HCFC1, HDAC1, HDAC2, HDAC3, HDAC4, HDAC5, HDGF, HDGFL1, HEATR1,
HELT, HELZ2, HERPUD1, HES1, HES3, HES5, HEXB, HEY1, HEY2, HEYL, HGF, HHEX, HIF1A, HINFP, HIPK2, HIVEP3, HJV, HMBOX1, HMGA1, HMGA2, HMGB1, HMGB2, HMGN1, HMGN5, HMX2,
HNF1A, HNF1B, HNF4A, HNF4G, HNRNPAB, HNRNPD, HNRNPK, HNRNPLL, HOXA1, HOXA10, HOXA11, HOXA13, HOXA2, HOXA5, HOXA7, HOXB1, HOXB4, HOXB5, HOXB9, HOXC11, HOXC13, HOXD10, HOXD13, HOXD8, HOXD9,
HPN, HRAS, HRH1, HRH2, HRH3, HRH4, HSF1, HSF2, HSF4, HSP90B1, HSPA5, HSPA8, HTR4, HYAL2, HYOU1, ICE1, ICE2, ID2, ID4, IFI16, IFNB1, IFNG, IFNL1, IFT74, IGBP1,
IGF1, IGF1R, IGF2, IGFBP1, IHH, IKBKB, IKBKG, IKZF1, IKZF2, IKZF4, IL10, IL11, IL17A, IL17F, IL1A, IL1B, IL2, IL23A, IL25, IL26, IL3, IL31RA, IL33, IL4, IL5,
IL6, ILF2, ILF3, ILK, ING1, ING2, ING5, INHBA, INO80, INPP5K, INS, INSIG1, INSIG2, INSL3, INSR, IRAK1, IRF1, IRF2, IRF2BPL, IRF4, IRF5, IRF6, IRF7, IRF8, ISL1,
ITGA6, ITGA8, ITGB1BP1, JADE1, JAG1, JAK2, JAK3, JUN, JUNB, JUND, JUP, KAT2A, KAT2B, KAT5, KAT6A, KAT6B, KAT8, KCTD13, KDELR3, KDM1A, KDM3A, KDM5A, KDM6B, KDM7A, KDM8,
KITLG, KLF1, KLF12, KLF13, KLF15, KLF2, KLF4, KLF5, KLF6, KLF7, KLHDC3, KMT2A, KMT2B, KMT2D, KMT2E, KPNA6, LBH, LDB1, LDB2, LEF1, LEO1, LGR4, LHCGR, LHX1, LHX2,
LHX3, LHX5, LIF, LILRB1, LMNA, LMNTD2, LMO1, LMO2, LMO4, LMX1B, LPIN1, LPIN2, LPIN3, LRP5, LRP6, LUM, LYL1, MAD2L2, MAF, MAFA, MAFB, MAGED1, MAML1, MAML2, MAML3,
MAMSTR, MAP2K1, MAP2K3, MAP2K4, MAP2K5, MAP3K2, MAPK1, MAPK14, MAPK3, MAPK7, MAPK9, MAPRE3, MAS1, MAVS, MAZ, MBTPS1, MBTPS2, MC1R, MC2R, MC3R, MC4R, MC5R, MCF2L, MCIDAS, MDFIC,
MDK, MECOM, MECP2, MED1, MED10, MED12, MED12L, MED13, MED14, MED16, MED17, MED21, MED24, MED25, MED30, MED4, MED6, MEF2A, MEF2C, MEF2D, MEIS1, MEIS2, MEIS3, MEN1, MEOX1,
MEOX2, MESP1, MESP2, MET, MGMT, MICAL2, MITF, MIXL1, MKX, MLLT10, MLLT11, MLXIPL, MMS19, MNAT1, MORF4L2, MOSPD1, MRAP, MRAP2, MRPL12, MRTFA, MRTFB, MSGN1, MSTN, MSX1, MT3,
MTA2, MTF1, MTF2, MTNR1A, MTOR, MUC1, MYB, MYBL1, MYBL2, MYC, MYCN, MYDGF, MYF5, MYF6, MYO6, MYOCD, MYOD1, MYOG, MYRF, MYSM1, MZF1, NAA15, NAA16, NAMPT, NANOG,
NANOS1, NANOS2, NANOS3, NAT14, NCBP1, NCBP2, NCK1, NCK2, NCOA1, NCOA2, NCOA3, NCOA4, NCOA6, NCOA7, NDP, NEK4, NELFA, NELFB, NELFCD, NELFE, NEUROD1, NEUROD2, NEUROD6, NEUROG1, NEUROG2,
NEUROG3, NF1, NFAT5, NFATC1, NFATC2, NFATC2IP, NFATC3, NFATC4, NFE2, NFE2L1, NFE2L2, NFIA, NFIB, NFIC, NFIX, NFKB1, NFKB2, NFKBIA, NFYA, NFYB, NFYC, NHLH1, NHLH2, NIF3L1, NIPBL,
NKX2-1, NKX2-2, NKX2-3, NKX2-5, NKX2-8, NKX3-1, NKX6-1, NLRC5, NOBOX, NOD2, NODAL, NOG, NOL11, NOS1, NOS2, NOS3, NOTCH1, NOTCH4, NOX4, NPAS2, NPAS3, NPAS4, NPAT, NPM2, NPNT,
NPPC, NPR1, NR1D1, NR1D2, NR1H2, NR1H3, NR1H4, NR1I2, NR1I3, NR2C2, NR2E1, NR2E3, NR2F1, NR2F2, NR3C1, NR4A1, NR4A2, NR4A3, NR5A1, NR5A2, NR6A1, NRF1, NRIP1, NRL, NSD1,
NSD2, NTF3, NTRK1, NTRK2, NUCLEOLIN, NUDT16, NUFIP1, NUP62, OBI1, OGA, OGT, ONECUT1, ONECUT2, ONECUT3, OSM, OSR1, OSR2, OSTN, OTX1, OTX2, OVOL2, P2RY1, P2RY11, PABPC1, PADI2,
PAF1, PAK3, PARK7, PARM1, PARP1, PARP16, PARP3, PATZ1, PAX1, PAX2, PAX3, PAX5, PAX6, PAX7, PAX8, PAX9, PAXBP1, PAXIP1, PBX1, PBX2, PBX4, PCBD1, PCBD2, PCID2, PCNA,
PDGFA, PDGFB, PDGFC, PDGFRA, PDGFRB, PDIA5, PDIA6, PDX1, PELP1, PER1, PF4, PFN1, PGR, PHB1, PHF2, PHF5A, PHF8, PHIP, PHOX2A, PHOX2B, PIAS1, PIAS2, PICALM, PID1, PIK3R1,
PIK3R2, PIM2, PINK1, PITX1, PITX2, PITX3, PKD1, PKD2, PKNOX1, PLA2G1B, PLAC8, PLAG1, PLAGL1, PLAGL2, PLCB1, PLSCR1, PNPT1, POLR2A, POLR2B, POLR2C, POLR2D, POLR2E, POLR2F, POLR2G, POLR2H,
POLR2I, POLR2J, POLR2K, POLR2L, POMC, POT1, POU1F1, POU2F1, POU2F2, POU2F3, POU3F1, POU3F2, POU3F3, POU4F1, POU4F2, POU4F3, POU5F1, PPARA, PPARD, PPARG, PPARGC1A, PPARGC1B, PPM1A, PPP1R12A, PPP1R15A,
PPP2R5B, PPP3CA, PPP3CB, PPP3R1, PPRC1, PRDM16, PRDM9, PREB, PRKCA, PRKCG, PRKD1, PRKD2, PRKDC, PRKN, PRMT2, PROP1, PROX1, PRPF19, PRPF6, PSEN1, PSMC5, PSMD9, PSRC1, PTF1A, PTGES2,
PTGIR, PTH, PTHLH, PTPN1, PUS1, PYGO1, RAC1, RACK1, RAD51, RAF1, RAI1, RAMP1, RAMP2, RAN, RAPGEF3, RARA, RARB, RARG, RASL11A, RAX, RB1, RBL1, RBM15, RBM20, RBM22,
RBMX, RBMXL1, RBPJ, RBPJL, RCVRN, REL, RELA, RELB, REST, RET, RFC1, RFX3, RFX4, RFX6, RFXANK, RFXAP, RGCC, RGMB, RHOG, RHOQ, RIGI, RIPK1, RIPK2, RLF, RLN2,
RNASEL, RNF10, RNF111, RNF14, RNF168, RNF187, RNF20, RNF4, RNF6, RNF8, ROR2, RORA, RORC, RPRD1B, RPS27A, RPS6KA1, RPS6KA3, RPS6KA4, RPS6KA5, RPTOR, RREB1, RRN3, RSF1, RTF1, RTRAF,
RUNDC3A, RUNX1, RUNX2, RUVBL2, RXFP2, RXRA, RXRB, RXRG, S1PR1, SAFB, SALL1, SALL4, SATB2, SBNO2, SCAP, SCX, SEC14L2, SEC31A, SENP1, SENP2, SERP1, SERPINE1, SERPINF2, SERTAD1, SERTAD2,
SERTAD3, SETD3, SETMAR, SETSIP, SETX, SF3B4, SFRP1, SFRP2, SHC1, SHH, SHOX2, SIN3A, SIRT1, SIRT2, SIRT7, SIX1, SIX2, SIX3, SIX4, SIX6, SKAP1, SKI, SKIC8, SLC11A1, SLC30A9,
SLC39A5, SLC40A1, SLC9A1, SMAD1, SMAD2, SMAD3, SMAD4, SMAD5, SMAD7, SMAD9, SMARCA1, SMARCA2, SMARCA4, SMARCAD1, SMARCB1, SMARCC1, SMARCC2, SMARCD1, SMARCD3, SMO, SMYD3, SNAI1, SNRNP70, SNW1, SOHLH1,
SOST, SOX10, SOX11, SOX12, SOX15, SOX17, SOX18, SOX2, SOX4, SOX5, SOX6, SOX7, SOX8, SOX9, SP1, SP100, SP3, SP7, SPAG8, SPDEF, SPEN, SPI1, SPIC, SPIDR, SQSTM1,
SRC, SREBF1, SREBF2, SRF, SRPRA, SRPRB, SRY, SS18, SS18L1, SSBP3, SSR1, SSRP1, STAT1, STAT3, STAT4, STAT5A, STAT5B, STAT6, STING1, STK16, STN1, STOML2, SUB1, SUPT16H, SUPT3H,
SUPT4H1, SUPT5H, SUPT6H, SUPV3L1, SYVN1, TAAR1, TAAR2, TAAR5, TAAR6, TAAR8, TADA3, TAF1, TAF11, TAF15, TAF1L, TAF2, TAF4, TAF7, TAF8, TAF9, TAL1, TARDBP, TASP1, TATDN2, TBK1,
TBL1X, TBL1XR1, TBP, TBR1, TBX1, TBX19, TBX20, TBX21, TBX3, TBX5, TBX6, TBXT, TCEA1, TCEA2, TCF12, TCF21, TCF3, TCF4, TCF7L1, TCF7L2, TEAD2, TEAD3, TEF, TERF2, TERT,
TESC, TET1, TET2, TET3, TFAM, TFAP2A, TFAP2B, TFAP2C, TFAP2D, TFAP2E, TFAP4, TFB2M, TFDP1, TFDP2, TFE3, TFEB, TGFB1, TGFB1I1, TGFB3, TGFBR1, THOC1, THOC5, THRA, THRAP3, THRB,
TIMP2, TINF2, TLN1, TLR2, TLR3, TLR4, TLR9, TLX1, TMEM161A, TNF, TNFAIP1, TNFRSF1A, TNFSF11, TNFSF13, TNFSF4, TNFSF8, TNIP1, TNIP2, TNKS, TNKS2, TNNI2, TNRC6B, TNRC6C, TOB1, TOP2A,
TOPORS, TOX3, TP53, TP53BP1, TP53INP1, TP53INP2, TP63, TP73, TPP1, TPR, TRA2B, TRAF6, TRERF1, TRIAP1, TRIM16, TRIM24, TRIM28, TRIP4, TSC2, TSHR, TSPYL2, TTC5, TWIST1, TXK, U2AF2,
UBA52, UBB, UBC, UBE2B, UBE2N, UBE2V2, UBE3A, UBTF, UCN, UHRF1, UIMC1, USF1, USF2, USP16, USP21, USP22, UTF1, UTP15, VAPB, VDR, VEGFA, VGLL2, VHL, VIP, VIPR2,
VSX2, WAC, WBP2, WDR5, WFS1, WIPI1, WIZ, WNT1, WNT10B, WNT11, WNT2, WNT3A, WNT4, WNT5A, WNT6, WNT7A, WRAP53, WT1, WWOX, WWTR1, XBP1, XRCC6, YAF2, YAP1, YBX1,
YEATS4, YIF1A, YWHAH, ZBED3, ZBTB16, ZBTB17, ZBTB38, ZC3H8, ZC3HAV1, ZEB1, ZEB2, ZFAT, ZFP36, ZFP36L2, ZFP64, ZFP90, ZFPM1, ZFPM2, ZIC1, ZIC2, ZIC3, ZKSCAN3, ZMIZ1, ZMIZ2, ZNF148,
ZNF268, ZNF281, ZNF287, ZNF292, ZNF326, ZNF384, ZNF398, ZNF423, ZNF462, ZNF496, ZNF516, ZNF639, ZNF711, ZNF746, ZNF750, ZP3, ZPR1, ZSCAN21, ZXDA, ZXDC

Link: http://amigo.geneontology.org/amigo/term/GO:0045935
